Set: lysosome
Species: Homo sapiens
Database: Harmonizome dataset GeneRIF Biological Term Annotations
Description: A small lytic vacuole that has cell cycle-independent morphology and is found in most animal cells and that contains a variety of hydrolases, most of which have their maximal activities in the pH range 5-6. The contained enzymes display latency if properly isolated. About 40 different lysosomal hydrolases are known and lysosomes have a great variety of morphologies and functions. (Gene Ontology, GO_0005764)
Set type: biological term
Association: gene-biological term associations from literature-supported statements describing functions of genes
Measurement: association by literature curation

Genes (60):
- NFKBIA (NFKB inhibitor alpha)
- RAB5A (RAB5A, member RAS oncogene family)
- BAX (BCL2 associated X, apoptosis regulator)
- APOB (apolipoprotein B)
- PERP (p53 apoptosis effector related to PMP22)
- PPT1 (palmitoyl-protein thioesterase 1)
- RAB34 (RAB34, member RAS oncogene family)
- SLC12A3 (solute carrier family 12 member 3)
- BDNF (brain derived neurotrophic factor)
- HIF1A (hypoxia inducible factor 1 subunit alpha)
- NME1 (NME/NM23 nucleoside diphosphate kinase 1)
- ZKSCAN3 (zinc finger with KRAB and SCAN domains 3)
- ALPI (alkaline phosphatase, intestinal)
- PIKFYVE (phosphoinositide kinase, FYVE-type zinc finger containing)
- NOTCH1 (notch receptor 1)
- PMEPA1 (prostate transmembrane protein, androgen induced 1)
- CLN3 (CLN3 lysosomal/endosomal transmembrane protein, battenin)
- ATP6V0A1 (ATPase H+ transporting V0 subunit a1)
- BNIP3 (BCL2 interacting protein 3)
- MCOLN1 (mucolipin TRP cation channel 1)
- APOL1 (apolipoprotein L1)
- CTSS (cathepsin S)
- GBA1 (glucosylceramidase beta 1)
- RNF152 (ring finger protein 152)
- SLC39A8 (solute carrier family 39 member 8)
- DAB2 (DAB adaptor protein 2)
- VPS39 (VPS39 subunit of HOPS complex)
- TGFB1 (transforming growth factor beta 1)
- MINPP1 (multiple inositol-polyphosphate phosphatase 1)
- SORT1 (sortilin 1)
- SNX25 (sorting nexin 25)
- SLC4A1 (solute carrier family 4 member 1 (Diego blood group))
- SLC25A11 (solute carrier family 25 member 11)
- IFNG (interferon gamma)
- TSC2 (TSC complex subunit 2)
- ABL2 (ABL proto-oncogene 2, non-receptor tyrosine kinase)
- PSEN1 (presenilin 1)
- OSBPL1A (oxysterol binding protein like 1A)
- APP (amyloid beta precursor protein)
- DAPK1 (death associated protein kinase 1)
- TFEB (transcription factor EB)
- STUB1 (STIP1 homology and U-box containing protein 1)
- CTSC (cathepsin C)
- NPC2 (NPC intracellular cholesterol transporter 2)
- WNK4 (WNK lysine deficient protein kinase 4)
- CLN5 (CLN5 lysosomal BMP synthase)
- SNCA (synuclein alpha)
- CTSD (cathepsin D)
- CTSL (cathepsin L)
- HSPA8 (heat shock protein family A (Hsp70) member 8)
- LYST (lysosomal trafficking regulator)
- GPR143 (G protein-coupled receptor 143)
- RAB7A (RAB7A, member RAS oncogene family)
- MYO7A (myosin VIIA)
- RAB7B (RAB7B, member RAS oncogene family)
- NEDD4 (NEDD4 E3 ubiquitin protein ligase)
- HMGB1 (high mobility group box 1)
- ATP13A2 (ATPase cation transporting 13A2)
- EGFR (epidermal growth factor receptor)
- APOE (apolipoprotein E)
